microRNA set: signaling (GO:0023052)
Species: Mus musculus
Database: miEAA, GO Annotations indirect mature

microRNAs (20):
mmu-miR-466l-5p mmu-miR-340-5p mmu-miR-335-3p mmu-miR-1187 mmu-miR-466a-5p mmu-miR-669f-3p mmu-miR-362-3p mmu-miR-466i-3p mmu-miR-1198-5p mmu-miR-466f-3p mmu-miR-17-5p mmu-miR-466p-5p mmu-miR-425-5p mmu-miR-329-3p mmu-miR-466d-5p mmu-miR-467f mmu-miR-466i-5p mmu-miR-466k mmu-miR-466e-5p mmu-miR-511-3p
